Organism: Mus musculus
Source: Mouse Genome Informatics, Mammalian Phenotype annotations of single-gene genotypes

Genes whose perturbation gives this phenotype (5):
- Irf1 (interferon regulatory factor 1): Irf1<tm1Cwe>/Irf1<tm1Cwe> PMID:9379011
- Itgb2 (integrin beta 2): Itgb2<tm2Bay>/Itgb2<tm2Bay> PMID:9653089
- Nlrp3 (NLR family, pyrin domain containing 3): Nlrp3<tm3.1Hhf>/Nlrp3<+> PMID:22558291
- Olfm4 (olfactomedin 4): Olfm4<tm1Gpro>/Olfm4<tm1Gpro> PMID:20534456
- Trp53 (transformation related protein 53): Trp53<tm1.2Awbr>/Trp53<tm1.2Awbr> PMID:21411755

Phenotype: increased circulating interleukin-3 level
increase in the amount in the blood of a multilineage cell growth factor secreted by lymphocytes, epithelial cells and astrocytes which stimulates clonal proliferation and differentiation of various types of blood and tissue cells
Identifier: MP:0008623
Synonyms: increased circulating colony-stimulating factor 2 alpha level; increased circulating eosinophil-mast cell growth-factor level; increased circulating erythrocyte burst-promoting factor level; increased circulating haematopoietin-2 level; increased circulating hematopoietin-2 level; increased circulating IL-3 level
Parent terms: is a abnormal circulating interleukin-3 level; is a increased circulating interleukin level
